Rtn3
Mus musculus, miEAA, miRTarBase mature

microRNAs (3):
- mmu-miR-15a-5p
- mmu-miR-223-3p
- mmu-miR-5101
